Organism: Drosophila melanogaster
Source: Alliance of Genome Resources curated wild-type expression

Genes expressed here (13):
- Dmtn (Dementin): (adult stage, in situ reporter) PMID:23409049
- Lac (Lachesin): (first instar larval stage, in situ reporter) PMID:16682215
- Dh31-R (Diuretic hormone 31 Receptor): (adult stage, in situ reporter) PMID:30799021
- shg (shotgun): (embryonic stage, RNA in situ) PMID:8598295
- for (foraging): (third instar larval stage, in situ reporter) PMID:30303018
- loco (locomotion defects): (embryonic stage 16, in situ reporter) PMID:10704844; (embryonic stage 16, in situ reporter) PMID:28306125
- spin (spinster): (P-stage, in situ reporter) PMID:31063730
- Mdr65 (Multi drug resistance 65): (adult stage, in situ reporter) PMID:31393878
- AdamTS-A (ADAM metallopeptidase with thrombospondin type 1 motif A): (adult stage, RNA in situ) PMID:28760813; (third instar larval stage, in situ reporter) PMID:28760813
- Gli (Gliotactin): (first instar larval stage, immunohistochemistry) PMID:16682215; (adult stage, in situ reporter) PMID:31286069
- Rab9 (Rab9): (adult stage, in situ reporter) PMID:30475209
- Ntan1 (N-terminal amidohydrolase 1): (embryonic stage 16, in situ reporter) PMID:28306125
- Vdup1 (Vitamin D[[3]] up-regulated protein 1): (third instar larval stage, immunohistochemistry) PMID:18262515

Further genes annotated to more specific terms (44):
- repo (reversed polarity)
- pnt (pointed)
- mirr (mirror)
- path (pathetic)
- Inx2 (Innexin 2)
- zfh1 (Zn finger homeodomain 1)
- moody (moody)
- ftz (fushi tarazu)
- gce (germ cell-expressed bHLH-PAS)
- ct (cut)
- Nagk (N-acetylglucosamine kinase)
- wg (wingless)
- H15 (H15)
- MFS3 (Major Facilitator Superfamily Transporter 3)
- Ncc69 (sodium chloride cotransporter 69)
- Dll (Distal-less)
- fz3 (frizzled 3)
- pain (painless)
- fabp (fatty acid binding protein)
- NimC4 (Nimrod C4)
- CG5080 (uncharacterized protein)
- zyd (zydeco)
- bero (belly roll)
- Indy (I'm not dead yet)
- cas (castor)
- Nrx-IV (Neurexin IV)
- CG3168 (uncharacterized protein)
- CG3036 (uncharacterized protein)
- hkb (huckebein)
- gcm (glial cells missing)
- Eaat1 (Excitatory amino acid transporter 1)
- MFS14 (Major Facilitator Superfamily Transporter 14)
- wrapper (wrapper)
- Oda (Ornithine decarboxylase antizyme)
- lig (lingerer)
- how (held out wings)
- Tsp42Ed (Tetraspanin 42Ed)
- Oatp58Dc (Organic anion transporting polypeptide 58Dc)
- salm (spalt major)
- Gabat (gamma-aminobutyric acid transaminase)
- CG8036 (uncharacterized protein)
- hry (hairy)
- svp (seven up)
- apt (apontic)

Structure: subperineurial glial cell
Glial cell that forms the subperineurial glial sheath. These cells are polyploid. They increase in size and ploidy as the nervous system grows during development (Kremer et al., 2017).
Identifier: FBbt:00001258
Synonyms: inner perineural sheath cell; inner perineurial sheath cell; SPG; subperineurial associated glial cell
Parent terms: is a surface glial cell; part of subperineurial glial sheath
Child terms with annotated genes: CNS subperineurial glial cell (48); adult subperineurial glial cell (15); embryonic/larval subperineurial glial cell (40); PNS subperineurial glial cell (4)
